ankyrin-B-related cardiac arrhythmia
Homo sapiens, Rat Genome Database disease ontology annotations

A heart disease characterized by a broad spectrum of cardiac arrhythmias including; bradycardia, sinus arrhythmia, delayed conduction/conduction block, idiopathic ventricular fibrillation, and catecholaminergic polymorphic ventricular tachycardia that has material basis in heterozygous mutation in the ANK2 gene on chromosome 4q25-q26.

Identifier: DOID:0111700
Synonyms: ANK2-RELATED DISORDER; ankyrin-B syndrome
Parent terms: is a autosomal dominant disease; is a Cardiac Arrhythmias
Evidence codes: EXP inferred from experiment; IAGP association of genotype and phenotype; ISS sequence or structural similarity

Genes annotated directly (1):
- ANK2 (ankyrin 2): EXP from CTD; IAGP from ClinVar; IAGP from OMIM; 18 more
